Organism: Homo sapiens
Source: Enrichr library DisGeNET
Set type: genes associated with a disease
Resource: https://www.disgenet.org

Genes (15):
BDNF CCNL1 COMT HTR1A IDO1 IL6 NPSR1 NR3C1 NR3C2 OXTR POMC S100B SKA2 SLC6A4 SRF

Gene list: social stress
